Organism: Homo sapiens
Source: Enrichr library Enrichr Submissions TF-Gene Coocurrence
Set type: genes that most often occur with a transcription factor in gene lists submitted by users
Resource: http://amp.pharm.mssm.edu/Enrichr

Genes (299):
ACIN1, ACLY, ACTB, ACTG1, ACTN1, ACTN4, ADD1, ADNP, AGO2, AHDC1, AHNAK, ALDOA, ANKRD11, ANXA2, ARHGEF2, ARID1A, ARID1B, ARID5B, ATP1A1, ATXN2, ATXN2L, AURKB, BAG3, BAG6, BAZ1B,
BAZ2A, BCL9L, BCLAF1, BHLHE40, BPTF, BRD2, BRD4, BTG2, CBX5, CCDC6, CCNL1, CD44, CDK13, CDKN1A, CELSR1, CHD2, CHD3, CHD4, CHD6, CHD7, CIC, CIRBP, CITED2, CREBBP, CTDSP2,
DDIT4, DDR2, DDX17, DDX21, DDX3X, DDX5, DHX15, DIDO1, DNMT1, DNPEP, DPYSL2, DUSP1, DUSP6, DYNC1H1, EEF1A1, EEF2, EGR1, EIF4B, EIF4G1, ENO1, EP300, EP400, EPRS1, ERBIN, ETV6,
FASN, FEM1C, FLNA, FLNB, FOS, FOSL2, FOXK1, FOXO3, FSCN1, FUBP1, FUS, G3BP1, GAPDH, GATAD2A, GATAD2B, GCN1, GPI, GSE1, GSK3B, GTF2I, HCFC1, HDGF, HHAT, HMGA1, HNRNPA0,
HNRNPA1, HNRNPA2B1, HNRNPAB, HNRNPC, HNRNPD, HNRNPF, HNRNPH1, HNRNPK, HNRNPL, HNRNPM, HNRNPU, HNRNPUL1, HNRNPUL2, HOOK1, HOOK2, HSP90AA1, HSP90AB1, HSPA5, HSPA8, HSPB1, HUWE1, ID3, IGF1R, IGF2R, ILF3,
IRF2BP2, IRF2BPL, IRS2, ITM2C, JADE2, JARID2, JUN, JUNB, JUND, KDM6B, KHSRP, KLF13, KLF6, KMT2A, KMT2B, KPNB1, LARP1, LASP1, LBR, LDLR, LIMA1, LMNA, LMNB1, LRIG1, LRP1,
LRRFIP1, MACF1, MAP4, MAP4K4, MARCKS, MARK2, MAT2A, MATR3, MBNL1, MCL1, MCM3, MEF2D, MIDEAS, MIDN, MKI67, MKNK2, MNT, MPRIP, MRPS12, MRPS7, MRTFA, MTA1, MYBBP1A, MYC, MYH10,
MYH9, MYO18A, NCOA3, NCOR1, NCOR2, NDRG1, NFIA, NFIB, NFIC, NFIX, NIPBL, NOTCH1, NUCKS1, NUCLEOLIN, NUFIP2, NUMA1, PABPC1, PARP1, PCBP1, PDPK1, PHF12, PKM, PKN1, PLEC, PNISR,
PNN, POGZ, POLR1B, POLR1G, POLR2A, PPP1R10, PRG2, PRKCSH, PRP4K, PRR12, PRRC2A, PRRC2B, PRRC2C, PTBP1, PTMA, PUM1, PUM2, PXDN, RAI1, RARA, RBM14, RBM25, RBM39, RCC2, RERE,
RHOB, RNF44, RPRD2, RREB1, RTN4, SAFB, SEC16A, SERBP1, SETD1B, SF1, SF3B1, SFPQ, SIN3A, SLC1A5, SLC38A2, SLC7A5, SLTM, SMAD3, SMARCA4, SMARCC1, SMARCC2, SNRNP70, SON, SPEN, SPTBN1,
SQSTM1, SRCAP, SRRM1, SRRM2, SRRT, SRSF1, SRSF2, SRSF3, SRSF6, SRSF7, SYNCRIP, TBL1XR1, TCF3, TCOF1, THRAP3, TJP1, TLE3, TLN1, TMPO, TNRC18, TNRC6B, TNS3, TRAF3, TRIM28, TRIM8,
TRIO, TRRAP, TUBA1C, TUBB, TXNIP, U2AF2, UBAP2L, UBC, UBR4, UBTF, VIM, WASF2, WNK1, YBX1, YWHAZ, ZBTB7A, ZC3H18, ZFHX3, ZFP36, ZFP36L1, ZFP36L2, ZMIZ1, ZMYND8, ZYX

Gene set: ZC3H4
